Organism: Sus scrofa
Source: Gene Ontology annotations
Aspect: molecular function
Evidence codes: IBA biological aspect of ancestor; IEA electronic annotation

Genes annotated directly (2):
- GNE: enables, IEA; IBA
- NAGK: enables, IEA

GO term: N-acylmannosamine kinase activity
Catalysis of the reaction: ATP + N-acyl-D-mannosamine = ADP + N-acyl-D-mannosamine 6-phosphate.
Identifier: GO:0009384
Parent terms: is a phosphotransferase activity, alcohol group as acceptor; is a carbohydrate kinase activity
